# hsa-miR-92a-3p (part 2 of 3)

Organism: Homo sapiens
Source: DIANA-TarBase v9

Targets supported by HITS-CLIP, continued:
LAMA4, LAMA5, LAMC2, LAMC3, LAMP5, LAMTOR2, LAMTOR3, LAMTOR5, LANCL1, LANCL2, LARGE1, LARGE2, LARP4, LARP4B, LARP7, LARS1, LARS2, LCMT2, LDB1, LDB2, LDB3, LDHD, LEO1, LEPR, LETMD1,
LGALS8, LGMN, LHX6, LIF, LIFR, LIG4, LILRB5, LIMCH1, LIMK1, LIN52, LIN7A, LIN7C, LINGO2, LIPH, LIPT1, LIX1L, LLGL1, LMAN1, LMAN2L, LMBRD2, LMF2, LMO2, LMO3, LMOD2, LNPK,
LNX2, LOC122539214, LOC128031833, LOC128706666, LONRF1, LOXL2, LOXL4, LPAR1, LPAR2, LPAR4, LPCAT2, LPIN2, LPIN3, LRATD2, LRCH2, LRFN5, LRIG2, LRP11, LRP12, LRP1B, LRRC1, LRRC10B, LRRC14, LRRC2, LRRC4,
LRRC49, LRRC4B, LRRC57, LRRC7, LRRC75B, LRRFIP2, LRRK2, LRRN1, LRRN2, LRRN3, LRRTM2, LRRTM3, LSM11, LSM7, LSM8, LTBP2, LUZP1, LY75-CD302, LY86, LYN, LYPD6, LYPLA1, LYRM4, LYRM7, LYSMD1,
LYST, LZIC, MACIR, MACO1, MACROD2, MACROH2A1, MAD2L2, MAFK, MAG, MAGEC1, MAGED2, MAGED4B, MAGEE1, MAGEF1, MAGI1, MAGI2, MAGI3, MAGT1, MAMDC2, MAML1, MAML2, MAMLD1, MAN1A2, MAN1C1, MAN2B1,
MAN2B2, MANBA, MANEAL, MAP2, MAP2K1, MAP2K2, MAP2K6, MAP3K12, MAP3K20, MAP3K8, MAP4K2, MAP4K3, MAP6, MAP7, MAP7D3, MAP9, MAPK10, MAPK7, MAPK8IP1, MAPK8IP3, MAPKAP1, MAPKAPK5, MAPRE3, MAPT, MARCHF1,
MARCHF3, MASP1, MATN2, MAX, MBD4, MBD5, MBLAC2, MBNL2, MBOAT7, MCAT, MCC, MCCC1, MCF2, MCF2L2, MCFD2, MCHR1, MCM3AP, MCM5, MCM7, MCM9, MCRS1, MCTP1, MCTS1, MDGA1, MDGA2,
MDM4, ME2, MEAF6, MECOM, MED12, MED12L, MED17, MED22, MED24, MED26, MED30, MEF2C, MEIS2, MERTK, MESD, METRNL, METTL14, METTL4, METTL5, MEX3B, MFGE8, MFN1, MFSD6, MGA, MGAT2,
MGAT3, MGAT4A, MGAT5, MGAT5B, MGME1, MGMT, MIA2, MICALL1, MICU3, MID2, MIEF1, MIMS1, MIMS2, MINDY1, MIPOL1, MIS18BP1, MKX, MLH3, MLLT10, MLLT11, MLLT3, MMAB, MMACHC, MMRN2, MMUT,
MN1, MNS1, MOB1A, MOB3A, MOB3B, MOB4, MOBP, MOCS2, MOG, MOGS, MON1B, MON2, MOSPD1, MOSPD2, MPC1, MPDU1, MPDZ, MPP3, MPP4, MRC2, MRM3, MRO, MROH7-TTC4, MRPL20, MRPL30,
MRPL39, MRPL40, MRPL43, MRPL57, MRPL9, MRPS16, MRPS22, MRPS23, MRPS30, MRS2, MRTFA, MSANTD3-TMEFF1, MSANTD7, MSH5, MSH5-SAPCD1, MSL2, MSMO1, MST1R, MT1M, MT3, MTA2, MTA3, MTCH1, MTCL3, MTFR2,
MTHFSD, MTIF3, MTM1, MTMR10, MTMR11, MTMR6, MTMR7, MTNAP1, MTR, MTREX, MTRF1, MTRF1L, MTSS1, MTURN, MTUS2, MVB12B, MYBL1, MYEF2, MYH11, MYH14, MYH7, MYO15B, MYO1F, MYO3A, MYO6,
MYO9A, MYOM1, MYOM2, MYRIP, MYT1L, N4BP2, N4BP2L2, NAA25, NAA30, NAAA, NACAD, NADK2, NADSYN1, NALCN, NALF1, NALF2, NAMPT, NAP1L2, NAP1L3, NAP1L4, NAP1L5, NAPB, NAPEPLD, NAT16, NBEA,
NBEAL1, NBN, NCALD, NCAM1, NCAM2, NCAN, NCDN, NCK1, NCKAP5, NCOA1, NCOA7, NCOR1, NDFIP1, NDST3, NDUFA10, NDUFA9, NDUFAF2, NDUFAF3, NDUFAF6, NDUFB7, NDUFB9, NDUFS1, NDUFS6, NDUFS8, NEB,
NECAB1, NECAP1, NEDD1, NEDD4, NEFM, NEGR1, NEIL2, NEIL3, NEK2, NEK4, NEK9, NELL1, NELL2, NEMF, NEMP1, NES, NETO1, NEU1, NEU4, NEURL1B, NEUROD6, NEUROG2, NEXMIF, NFASC, NFE2L1,
NFIL3, NFRKB, NFXL1, NFYC, NGDN, NGF, NGFR, NGLY1, NHSL2, NID2, NIPA1, NIPAL2, NIPSNAP3A, NIPSNAP3B, NKAIN2, NKD2, NKIRAS1, NKRF, NKTR, NLGN3, NLGN4X, NLN, NLRP2, NME1-NME2, NME2,
NME6, NMNAT2, NMT2, NNAT, NNMT, NNT, NOC3L, NOCT, NOG, NOL11, NOS1, NOS1AP, NOSTRIN, NOTCH2NLC, NOTCH3, NOXA1, NPAS2, NPAT, NPHP1, NPHP3, NPHP4, NPM3, NPNT, NPTX2, NPTXR,
NR2F1, NR4A2, NR4A3, NR6A1, NRAP, NRBF2, NRCAM, NRDC, NRF1, NRG3, NRGN, NRK, NRN1, NRP1, NRXN1, NRXN2, NSA2, NSG1, NSMCE1, NT5C2, NT5C3A, NT5DC1, NTM, NTN1, NTN4,
NTNG1, NTNG2, NTPCR, NTRK3, NTSR1, NTSR2, NUAK1, NUDCD2, NUDT1, NUDT2, NUMB, NUP133, NUP160, NUP210L, NUP37, NUP58, NUP98, NUS1, NVL, NWD2, NXF1, NYAP2, OAT, OAZ2, OBI1,
OBSCN, OCIAD1, OCRL, ODR4, OGDHL, OGFR, OGFRL1, OLA1, OLFM1, OLFM3, ONECUT1, OPA1, OPCML, OPRD1, OPRK1, OPRL1, OPTN, OR2M5, ORC2, ORC3, ORC4, ORC5, OSBP2, OSBPL10, OSBPL1A,
OSBPL3, OSBPL5, OSBPL6, OSER1, OSGEP, OTOGL, OTUB1, OTUD1, OTUD7A, OTULINL, OTX1, OVOL1, OXNAD1, OXR1, P2RY2, P3H4, P4HTM, PABPC3, PACSIN1, PADI2, PAFAH1B3, PAGR1, PAIP2, PAK1, PAK1IP1,
PAK2, PAK3, PALM, PALS1, PALS2, PAN3, PANK1, PAPLN, PAPOLG, PAPPA, PAPSS1, PAQR3, PAQR6, PARD6G, PARG, PARK7, PARP6, PARP8, PARS2, PATJ, PATZ1, PAX3, PAX6, PAXBP1, PBRM1,
PBX2, PC, PCDH11X, PCDH11Y, PCDH17, PCDH18, PCDH19, PCDH8, PCDHA6, PCDHAC2, PCDHB12, PCDHB13, PCDHB2, PCDHGA1, PCDHGA10, PCDHGA11, PCDHGA12, PCDHGA2, PCDHGA3, PCDHGA4, PCDHGA5, PCDHGA6, PCDHGA7, PCDHGA8, PCDHGA9,
PCDHGB1, PCDHGB2, PCDHGB3, PCDHGB4, PCDHGB5, PCDHGB6, PCDHGB7, PCDHGC3, PCDHGC4, PCDHGC5, PCLO, PCNX2, PCNX4, PCSK7, PDCD6, PDCD7, PDE10A, PDE1A, PDE2A, PDE3B, PDE5A, PDE7A, PDE8A, PDF, PDGFB,
PDGFC, PDGFD, PDGFRA, PDGFRB, PDIA2, PDK1, PDK3, PDK4, PDLIM1, PDLIM7, PDPN, PDS5A, PDSS2, PDZD2, PDZD4, PECAM1, PEDS1, PEDS1-UBE2V1, PEG3, PELP1, PEPD, PER3, PEX13, PEX14, PEX3,
PFKFB3, PGAP1, PGBD5, PGM1, PGM2L1, PGM3, PGM5, PGP, PGR, PHACTR4, PHEX, PHF14, PHF19, PHF21B, PHF6, PHKA1, PHKA2, PHKB, PHLDB1, PHYHIPL, PI15, PIGA, PIGBOS1, PIGK, PIGV,
PIGX, PIH1D1, PIK3C2B, PIK3C2G, PIK3C3, PIK3CB, PIK3R1, PIK3R4, PINK1, PIP5K1A, PIP5K1B, PITHD1, PITPNB, PITPNC1, PITPNM2, PIWIL2, PJA1, PKD2, PKHD1L1, PKIA, PKIB, PKP4, PLA2G4A, PLA2G4C, PLA2G6,
PLA2R1, PLAT, PLB1, PLBD1, PLBD2, PLCB4, PLCE1, PLCL1, PLCXD1, PLD1, PLD6, PLEKHA6, PLEKHA8, PLEKHF2, PLEKHM1, PLEKHM2, PLIN5, PLK4, PLOD2, PLP1, PLPP4, PLPPR3, PLPPR4, PLPPR5, PLRG1,
PLS1, PLS3, PLSCR4, PLXDC2, PLXNA1, PLXNA2, PLXNA4, PLXNB1, PM20D2, PMPCA, PMS1, PNLIP, PNLIPRP1, PNMA2, PNMA8A, PNMA8C, PNO1, PNPLA2, PNPLA6, PNRC2, POC1B, POFUT1, POGK, POGLUT1, POLD3,
POLQ, POLR2B, POLR2D, POLR2G, POLR2H, POLR3B, POLR3D, POLR3E, POM121, POM121C, POMGNT1, POMK, POMP, POSTN, POU3F3, PPA1, PPARG, PPFIA2, PPFIBP1, PPFIBP2, PPHLN1, PPIC, PPIG, PPM1E, PPM1F,
PPM1K, PPM1L, PPOX, PPP1R13L, PPP1R21, PPP1R2B, PPP1R35, PPP1R3B, PPP1R3C, PPP1R3D, PPP1R9A, PPP2R2B, PPP2R3A, PPP2R5A, PPP2R5C, PPP2R5D, PPP2R5E, PPP3CA, PPP4R3B, PPP4R4, PPP6R2, PPT2, PRAG1, PRDM10, PRDM16,
PRDM8, PRDX6, PREP, PREX1, PRICKLE2, PRICKLE3, PRIM1, PRKAB1, PRKAB2, PRKACB, PRKAR2B, PRKCB, PRKCH, PRKCI, PRKD2, PRKD3, PRKG1, PRKN, PRKRA, PRLR, PRMT2IP, PRMT7, PROCR, PROKR2, PROS1,
PROSER3, PROX1, PRP4K, PRPF4, PRPSAP2, PRR11, PRR14L, PRRC2B, PRRG1, PRSS1, PRSS12, PRTG, PRUNE2, PRXL2A, PRXL2C, PSMA5, PSMA6, PSMA7, PSMB2, PSMC6, PSMD10, PSMG2, PTBP2, PTCHD1, PTGDS,
PTGES3L, PTGFR, PTGIS, PTGR2, PTHLH, PTK2, PTK2B, PTK6, PTK7, PTN, PTP4A1, PTPMT1, PTPN13, PTPN21, PTPN4, PTPN5, PTPRA, PTPRB, PTPRD, PTPRG, PTPRM, PTPRO, PTPRQ, PTPRR, PTPRT,
PTPRU, PTPRZ1, PURG, PWWP3B, PXDC1, PXMP4, PXN, PYGO1, QNG1, QPCT, QRSL1, QSOX1, QSOX2, QTMAN, R3HDM2, RAB11FIP3, RAB11FIP4, RAB1B, RAB25, RAB28, RAB31, RAB39B, RAB3C, RAB40B, RAB4A,
RAB6B, RAB6C, RAB6D, RAB8A, RAB9A, RAB9B, RABGAP1, RABGGTA, RAD17, RAD51C, RAD51D, RADX, RAI1, RAI14, RALB, RALGDS, RALGPS1, RALYL, RAMAC, RANBP17, RANBP3, RANBP3L, RANGAP1, RAP1A, RAP1B,
RAP2B, RAPGEF4, RAPGEF5, RARB, RARG, RASA2, RASA3, RASD1, RASEF, RASGEF1B, RASGRF1, RASGRF2, RASGRP3, RASL11A, RASL11B, RASSF1, RASSF2, RB1CC1, RBBP7, RBBP9, RBCK1, RBFOX1, RBM12B, RBM14, RBM17,
RBM18, RBM22, RBM24, RBM27-POU4F3, RBM38, RBM48, RBM4B, RBM7, RBMS3, RBP4, RBPMS2, RC3H1, RCAN1, RCAN2, RCAN3, RCBTB1, RCN1, RCN2, RCOR2, RECK, REEP1, REEP5, REEP6, RELCH, RELN,
REPS2, RER1, RESF1, RET, RETREG1, REV1, REXO5, RFPL2, RFT1, RFTN1, RFX3, RFXAP, RGL2, RGMB, RGPD6, RGPD8, RGS12, RGS7BP, RGS8, RHBDD1, RHBDF1, RHCE, RHNO1, RHOA, RHOBTB1,
RHOC, RHOV, RIC8B, RIDA, RIGI, RIMKLA, RIMS1, RIOX1, RIOX2, RIPK2, RIPK4, RMDN3, RMI1, RMND1, RMND5A, RMP64, RNASEH2B, RND1, RNF113A, RNF115, RNF125, RNF128, RNF13, RNF14, RNF144B,
RNF145, RNF146, RNF149, RNF152, RNF169, RNF180, RNF2, RNF20, RNF207, RNF217, RNF223, RNF24, RNF25, RNF26, RNF39, RNF40, RNF44, RNF8, RNH1, ROBO1, ROBO2, ROCK1, ROR2, RORB, RPA2,
RPA3, RPF2, RPGRIP1L, RPL17-C18orf32, RPL9, RPP25, RPS10-NUDT3, RPS15A, RPS6KA5, RRAGA, RRAS, RRAS2, RSBN1L, RSF1, RSPH3, RSPO2, RSPO3, RSRP1, RTCA, RTKN, RTKN2, RTL10, RTL6, RTN1, RTN3,
RTN4RL1, RTN4RL2, RTTN, RUBCN, RUNDC3B, RUNX1T1, RUSC1, RUVBL2, RWDD2A, RWDD4, RXYLT1, RYR2, S1PR3, SAC3D1, SACK1B, SALL1, SALL2, SAMD12, SAMD4A, SAMD9, SAMHD1, SAT1, SATB1, SCAF8, SCAMP4,
SCAND1, SCAPER, SCCPDH, SCFD1, SCG2, SCG3, SCG5, SCHIP1, SCML1, SCN1B, SCN2A, SCN2B, SCN3A, SCN3B, SCN9A, SCOC, SCP2, SCRG1, SCRN1, SCRT1, SCYL2, SDC2, SDCBP, SDE2, SDF2L1,
SDHA, SEC11A, SEC14L1, SEC23B, SEC24D, SEC31A, SECISBP2, SECISBP2L, SELENOO, SELPLG, SEMA4D, SEMA5A, SEMA6A, SEMA6D, SENP1, SENP3, SENP3-EIF4A1, SENP7, SEPHS2, SEPSECS, SEPTIN4, SEPTIN7, SERAC1, SERP1, SERPINA3,
SERPINB1, SERPINB2, SERPINE1, SERPINI1, SERTAD4, SESTD1, SETBP1, SETD1B, SETDB2, SEZ6, SEZ6L, SF3A1, SF3B5, SFMBT1, SFMBT2, SFRP4, SFSWAP, SFT2D3, SFXN2, SGCB, SGCG, SGIP1, SGK1, SGMS1, SGPP1,
SH3BP2, SH3GL2, SH3GL3, SH3RF1, SH3RF3, SH3TC1, SHANK1, SHANK2, SHB, SHC3, SHH, SHKBP1, SHOC2, SHPRH, SHROOM1, SIAH2, SIDT2, SIM2, SINHCAF, SIPA1L2, SIRT4, SIX1, SKA2, SKIDA1, SKP1,
SLA, SLAIN1, SLC12A7, SLC15A4, SLC16A13, SLC16A14, SLC16A2, SLC16A6, SLC16A7, SLC16A9, SLC17A5, SLC18B1, SLC19A1, SLC1A1, SLC1A3, SLC1A4, SLC22A15, SLC22A3, SLC22A5, SLC23A2, SLC24A2, SLC25A10, SLC25A13, SLC25A14, SLC25A17,
SLC25A24, SLC25A27, SLC25A28, SLC25A4, SLC25A40, SLC25A42, SLC26A11, SLC26A4, SLC29A1, SLC2A13, SLC2A3, SLC30A4, SLC30A9, SLC35A4, SLC35A5, SLC35B4, SLC35E1, SLC35F3, SLC35H1, SLC36A4, SLC38A11, SLC38A4, SLC38A9, SLC39A1, SLC41A2,
SLC41A3, SLC43A1, SLC43A2, SLC44A1, SLC45A4, SLC4A10, SLC4A11, SLC4A4, SLC50A1, SLC66A3, SLC6A1, SLC6A11, SLC6A14, SLC6A17, SLC6A6, SLC7A6, SLC9A3, SLC9A6, SLC9D1, SLCO1A2, SLCO1B3, SLCO1B3-SLCO1B7, SLF2, SLFN5, SLIT2,
SLIT3, SLITRK2, SLITRK4, SLITRK6, SLK, SLMAP, SLTM, SLU7, SMAD9, SMAGP, SMAP1, SMARCA2, SMARCAD1, SMARCE1, SMC2, SMCHD1, SMG6, SMIM10L3, SMIM14, SMIM15, SMIM17, SMIM5, SMOC2, SMPD1, SMPDL3B,
SMYD1, SNAP23, SNAP91, SNAPC5, SNAPIN, SNCA, SNIP1, SNPH, SNRNP40, SNRPN, SNTB1, SNTG1, SNURF, SNW1, SNX11, SNX2, SNX25, SNX3, SNX30, SNX4, SNX7, SOCS4, SOD2, SORCS1, SORCS3,
SOS2, SOSTDC1, SOWAHA, SOX3, SOX5, SOX6, SP100, SP8, SPACA9, SPAG1, SPAG9, SPARCL1, SPART, SPAST, SPATA6, SPATS2, SPDL1, SPECC1, SPECC1L-ADORA2A, SPG7, SPHK2, SPHKAP, SPIDR, SPIN2A, SPIN4,
SPINDOC, SPINT1, SPIRE1, SPOCK1, SPON1, SPOP, SPOPL, SPR, SPRED2, SPRTN, SPRY3, SPRY4, SPRYD7, SPTBN2, SPTBN4, SRBD1, SRD5A3, SREBF2, SRGAP3, SRL, SRP14, SRP54, SRPK1, SRPK2, SRR,
SRSF12, SRSF5, SRSF6, SRSF7, SSBP2, SSBP3, SSTR1, ST18, ST20-MTHFS, ST3GAL2, ST3GAL5, ST3GAL6, ST6GALNAC6-1, ST7, ST7L, ST8SIA2, ST8SIA3, ST8SIA6, STAB1, STAC, STAC2, STAG1, STAM2, STARD8, STARD9,
STAT3, STAT5A, STAU1, STBD1, STC1, STIM1, STIM2, STK17A, STK38, STK38L, STK40, STMN2, STON2, STOX1, STRBP, STRN, STUB1, STUM, STX12, STX1A, STX2, STX5, STX6, STX7, STXBP5L,
STXBP6, STYK1, SUCLG2, SUDS3, SUGT1, SULF1, SULT4A1, SUMF2, SUOX, SUPT20H, SUPT4H1, SUPV3L1, SUSD2, SUSD4, SUSD6, SUV39H1, SV2A, SV2B, SVEP1, SVIL, SYDE1, SYN1, SYN3, SYNDIG1, SYNE2,
SYNE3, SYNE4, SYNGAP1, SYNJ2, SYNJ2BP, SYNM, SYNPO2L, SYNRG, SYP, SYPL1, SYS1-DBNDD2, SYT11, SYT14, SYT16, SYT4, SYT5, SYTL2, SYTL5, TACC1, TACC3, TADA2A, TAF10, TAF2, TAF4, TAF9B,
TAFA1, TAFA2, TAGLN, TAGLN3, TANGO6, TAOK3, TAP2, TAPT1, TARBP1, TARBP2, TARS2, TARS3, TAS2R19, TASP1, TATDN1, TATDN3, TAX1BP1, TBC1D1, TBC1D12, TBC1D13, TBC1D2, TBC1D20, TBC1D24, TBC1D30, TBC1D4,
TBC1D8B, TBCE, TBK1, TBL2, TBP, TBR1, TBX15, TCEA3, TCEAL4, TCEAL7, TCF7L1, TCIM, TCOF1, TCP11L2, TCTA, TCTN1, TDP2, TDRD1, TDRKH, TEAD1, TEC, TECPR1, TECRL, TEDC1, TEK,
TENM2, TENM3, TENM4, TESK2, TESPA1, TET3, TEX10, TF, TFAP2C, TFB2M, TFF1, TFF3, TFG, TGFBR2, TGFBR3, THADA, THAP12, THAP2, THBS2, THBS3, THNSL1, THOC1, THOC7, THRB, THSD7B,
THTPA, TIAM1, TICRR, TIGD1, TIMM10B, TIMM17B, TIMM29, TIMM44, TIMM50, TIPARP, TK1, TLCD4, TLE3, TLE4, TLK1, TLK2, TLN2, TLR2, TLR4, TM2D1, TM7SF3, TM9SF1, TM9SF2, TMC7, TMCC2,
TMED5, TMED8, TMEFF1, TMEM106B, TMEM107, TMEM120A, TMEM120B, TMEM121B, TMEM126B, TMEM131L, TMEM132B, TMEM134, TMEM143, TMEM144, TMEM14A, TMEM150C, TMEM154, TMEM161B, TMEM163, TMEM164, TMEM167B, TMEM168, TMEM169, TMEM170B, TMEM178A,
TMEM181, TMEM196, TMEM200A, TMEM209, TMEM236, TMEM242, TMEM243, TMEM254, TMEM255A, TMEM263, TMEM268, TMEM278, TMEM35A, TMEM39A, TMEM43, TMEM51, TMEM87B, TMEM98, TMOD1, TMOD2, TMPRSS13, TMPRSS7, TMTC1, TMTC2, TMUB2,
TMX3, TMX4, TNFRSF10C, TNFRSF11A, TNFRSF11B, TNFRSF12A, TNFRSF21, TNFSF10, TNPO2, TNR, TNS1, TOLLIP, TOMM5, TONSL, TOP3A, TOPBP1, TOR1B, TOR4A, TOX, TOX3, TPD52L2, TPGS2, TPM4, TPMT, TPP2,
TPPP3, TPST1, TRABD, TRAF2, TRAF3IP2, TRAF6, TRAFD1, TRAK1, TRAPPC11, TRAPPC14, TRAPPC2L, TRAPPC3, TRAPPC6A, TRAPPC8, TRAPPC9, TRDMT1, TRHDE, TRIB2, TRIM22, TRIM24, TRIM26, TRIM3, TRIM34, TRIM39, TRIM46,
TRIM56, TRIM59-IFT80, TRIM6-TRIM34, TRIM62, TRIM66, TRMT10B, TRMT1L, TRMT44, TRMT6, TRMT61A, TRPC1, TRPC4, TRPC5, TRPC7, TRPM3, TRPM7, TRPV2, TRPV4, TRUB1, TRUB2, TSC1, TSEN34, TSGA10, TSHZ1, TSHZ2,
TSLIG2, TSLIG3B, TSNARE1, TSNAX, TSPAN13, TSPAN2, TSPAN9, TSTD2, TTC21B, TTC3, TTC39C, TTC4, TTC8, TTF2, TTI1, TTLL3, TTLL5, TTLL7, TTPAL, TTYH1, TUBA8, TUBE1, TUBGCP5, TUBGCP6, TUFT1,
TUG1, TUT4, TUT7, TVP23C, TVP23C-CDRT4, TWSG1, TXLNB, TXNDC15, TXNDC17, TXNRD3, TYSND1, TYW3, UACA, UBA1, UBA2, UBAP2, UBASH3B, UBE2A, UBE2B, UBE2D4, UBE2H, UBE2J1, UBE2J2, UBE2N, UBE2QL1,
UBE2V1, UBE2V2, UBE3A, UBE3B, UBE3D, UBE4A, UBE4B, UBFD1, UBL3, UBR2, UBR3, UBR7, UBXN7, UCHL3, UEVLD, UFD1, UGGT1, UIMC1, ULK2, UMPS, UNC13C, UNC5D, UNC79, UNC80, UPF2,
UPF3B, UQCC3, UQCRHL, URB1, UROS, USF3, USP11, USP14, USP16, USP20, USP32, USP35, USP37, USP40, USP42, USP49, USP51, UTP20, UTRN, UTY, UVSSA, VAC14, VAMP4, VAMP7, VANGL2,
VAPB, VASH1, VAV2, VAV3, VDAC2, VDAC3, VEGFC, VEPH1, VIP, VKORC1L1, VMA22, VNN2, VPS11, VPS13D, VPS16, VPS29, VPS33A, VPS35L, VPS37C, VPS45, VPS53, VPS54, VPS8, VSIG10, VTA1,
VWA5A, VWA5B1, VWA5B2, VWA8, VWC2, VWDE, VWF, WASF1, WASF3, WASHC2A, WASHC5, WDR13, WDR17, WDR19, WDR35, WDR43, WDR44, WDR47, WDR49, WDR7, WDR76, WDSUB1, WDTC1, WIPF1, WIPF3,
WIZ, WNK3, WNT10B, WNT2B, WNT5A, WNT6, WSB1, WT1, WTIP, WWC2, WWP1, WWTR1, XIAP, XIRP1, XK, XKR4, XKR7, XPO5, XRCC1, XRCC2, XRCC4, XTBD1, YAF2, YEATS4, YIF1B,
YIPF1, YJU2B, YKT6, YME1L1, YPEL1, YPEL2, YRDC, YTHDC2, ZBED1, ZBED11, ZBED8L, ZBTB12, ZBTB16, ZBTB26, ZBTB4, ZBTB43, ZBTB44, ZBTB46, ZBTB5, ZBTB8B, ZC2HC1A, ZC3H11A, ZC3H12A, ZC3H12B, ZC3H14,
ZC3H3, ZC3H7A, ZC3H7B, ZC3HAV1, ZCCHC12, ZCCHC2, ZCCHC7, ZCRB1, ZDBF2, ZDHHC17, ZDHHC18, ZDHHC2, ZDHHC23, ZFHX2, ZFP28, ZFP69, ZFP91-CNTF, ZFYVE27, ZFYVE28, ZFYVE9, ZHX2, ZHX3, ZIC4, ZKSCAN3, ZKSCAN4,
ZKSCAN5, ZKSCAN8, ZMIZ1, ZMYM5, ZMYM6, ZNF10, ZNF100, ZNF101, ZNF132, ZNF14, ZNF141, ZNF16, ZNF160, ZNF17, ZNF180, ZNF182, ZNF189, ZNF200, ZNF211, ZNF223, ZNF224, ZNF226, ZNF234, ZNF239, ZNF25,
ZNF256, ZNF26, ZNF260, ZNF266, ZNF268, ZNF275, ZNF276, ZNF277, ZNF280B, ZNF280C, ZNF280D, ZNF286A, ZNF287, ZNF316, ZNF318, ZNF32, ZNF322, ZNF329, ZNF331, ZNF337, ZNF34, ZNF341, ZNF35, ZNF354A, ZNF354C,
ZNF362, ZNF383, ZNF396, ZNF407, ZNF41, ZNF416, ZNF418, ZNF419, ZNF436, ZNF445, ZNF451, ZNF454, ZNF469, ZNF480, ZNF484, ZNF485, ZNF493, ZNF510, ZNF512, ZNF512B, ZNF516, ZNF518B, ZNF521, ZNF527, ZNF530,
ZNF555, ZNF557, ZNF558, ZNF562, ZNF567, ZNF569, ZNF578, ZNF584, ZNF594, ZNF608, ZNF609, ZNF610, ZNF611, ZNF615, ZNF616, ZNF622, ZNF624, ZNF629, ZNF646, ZNF652, ZNF664, ZNF667, ZNF668, ZNF670, ZNF672,
ZNF674, ZNF684, ZNF696, ZNF697, ZNF704, ZNF708, ZNF710, ZNF713, ZNF736, ZNF738, ZNF74, ZNF740, ZNF75A, ZNF764, ZNF766, ZNF780B, ZNF786, ZNF8, ZNF804A, ZNF808, ZNF813, ZNF816, ZNF821, ZNF839, ZNF841,
ZNF845, ZNF891, ZNF99, ZNFX1, ZNRF1, ZPR1, ZSCAN21, ZSWIM7, ZSWIM8, ZUP1, ZXDB, ZZZ3

Targets supported by HITS-CLIP, Immunohistochemistry, Luciferase Reporter Assay, Western Blot, qCLASH (1):
PTEN

Targets supported by HITS-CLIP, Luciferase Reporter Assay (2):
PCGF5, RGS5

Targets supported by HITS-CLIP, Luciferase Reporter Assay, PAR-CLIP (4):
- CPEB4 (cytoplasmic polyadenylation element binding protein 4)
- KAT2B (lysine acetyltransferase 2B)
- CPEB3 (cytoplasmic polyadenylation element binding protein 3)
- PHLPP2 (PH domain and leucine rich repeat protein phosphatase 2)

Targets supported by HITS-CLIP, Luciferase Reporter Assay, PAR-CLIP, qCLASH (2):
- DNMT1 (DNA methyltransferase 1)
- CPEB2 (cytoplasmic polyadenylation element binding protein 2)

Targets supported by HITS-CLIP, Microarrays (1):
ANXA1

Targets supported by HITS-CLIP, Microarrays, PAR-CLIP (1):
HIPK3

Targets supported by HITS-CLIP, Microarrays, PAR-CLIP, qCLASH (6):
- LMBR1L (limb development membrane protein 1 like)
- GAA (alpha glucosidase)
- GRAMD2B (GRAM domain containing 2B)
- EDEM1 (ER degradation enhancing alpha-mannosidase like protein 1)
- BMAL2 (basic helix-loop-helix ARNT like 2)
- ITGA5 (integrin subunit alpha 5)

Targets supported by HITS-CLIP, Other, PAR-CLIP, qCLASH (1):
- KLF2 (KLF transcription factor 2)

Targets supported by HITS-CLIP, PAR-CLIP (1845):
NRBP1, GSPT1, PHIP, FAM220A, IFIT2, GATC, CLN6, CAP1, SEPTIN2, H3C11, LCOR, C2CD5, ZNF749, PARD3B, ELMOD2, PHTF2, ELOVL6, TIGAR, SPTAN1, CIZ1, DNAJC13, SORT1, BMS1, MARK2, MGAT4C,
PTER, DSTN, ZFAND6, PODXL, SH3BP4, GSK3A, TCTN2, PSMD1, NIBAN1, AAR2, SLX4, CRCP, TP53BP2, ARID4B, AFF2, GABPB1, SOX9, BICD1, SAP30L, CFL2, TMBIM1, SLC12A5, MEF2A, SPTLC1, KAT8,
ASXL2, DENND4B, PAXIP1, ANKRA2, SLC1A2, DKK1, SOS1, DOP1A, CCDC186, MAN2A2, RCHY1, CHTF8, LAMB3, KPNA1, GLIPR1, ATOX1, TTBK2, FOXJ3, ASF1B, SUZ12, PRDM4, HYCC2, SEC23A, GDAP1, NDC1,
NFYB, PSMC2, ZFX, TTC13, KANK1, DIDO1, NSF, PDIA6, SLC6A9, LSM14A, ZNF805, ZNF532, TNFAIP1, CYB5R1, LTN1, SBNO1, TACC2, RAB5A, WNT9A, AFG2B, FBN2, STARD3NL, GPD2, NMT1, HNRNPM,
NR5A2, WDR33, RBM42, ANAPC7, CIAO2A, CTCF, MYL12B, CCSER1, TBC1D25, CSTF1, USP6NL, DCAF7, VSIR, DBN1, CACNA2D3, CSDE1, ATRX, HSPA9, ERBB2, MICB, LINS1, AKT1, PERP, PRMT3, PTCH1,
PCGF3, TMEM59, REL, SALL4, RBM26, NUP62, STAM, BUB3, TRIP13, DDB1, ALAS1, MEGF10, GMPR2, TAF5L, SUV39H2, USP9X, SIKE1, PPP4R2, PPP6R3, EEF2K, SLCO3A1, KDSR, CDS1, IKZF4, TIA1,
CACNB2, ZFAND2A, MICAL3, SYBU, CTTN, RAPGEF6, BZW1, SOCS7, EDRF1, YWHAQ, DNAJC3, SLC6A15, GABRQ, DISP1, SNX10, CHMP1B, RGL1, XPR1, PIP4P1, WAPL, AFF1, DCAF15, TMEM185B, BAK1, SRSF1,
DNAJB14, NOAZFP, PSEN1, RNF138, TENM1, CNOT6L, MEIS1, RBL1, MCMBP, ATP8B1, HIC2, P4HB, SYNE1, OSBPL11, DMXL2, AHDC1, PIGM, PDE8B, OSBPL9, TESK1, MBTPS2, BRD4, COL3A1, IRX2, SUN1,
PPWD1, WDR20, WNT2, KDM4A, SMC6, RIC1, SCMH1, EIF2B3, MYO1D, MIGA1, BAP1, TSPAN5, SUPT6H, ANKRD13C, ROCK2, SIN3A, OGT, RRBP1, YIPF3, SLC25A39, POLR2I, ZNF251, CDT1, RAD18, CDKL5,
PTDSS1, DHX30, C1orf210, SP3, EIF3F, HYOU1, TPX2, TUBD1, TRIM8, ADGRF5, ACSL1, UBN2, ATN1, EP400, RAB7A, RNMT, ST6GAL2, AGAP1, ARHGEF9, SLC25A11, HMBOX1, OTUD7B, SEC24B, LDHA, TSPYL4,
LRP2, S100A2, XPO1, ILF3, SC5D, THOC5, DDX31, RAB5C, CCDC126, KNL1, IFI30, OSGIN2, ABHD13, SPTY2D1, JADE2, RIMOC1, UTP3, DTX2, HEG1, API5, AP3M1, ATP6V0E1, GORASP2, PEX19, LRRC8D,
TIMP1, SLF1, TPCN1, AKAP13, CD63, MRGBP, MED13L, NUDT4, IL1B, RMC1, NETO2, MSH6, SPATS2L, ZDHHC20, SELENON, ITGB1BP1, FRAS1, B3GNT2, LRRC28, ZC3H11B, MCPH1, ASB8, PLPBP, MTPN, MMD,
EXO1, PRRC1, TMOD3, EI24, RGS2, ARHGAP11A, CBR4, HAPLN1, RAD54L2, STARD7, RPL27, COX5B, AGPAT5, USP47, PDZD8, SAMTOR, RBAK, PHF12, NUSAP1, PANX1, COPS2, GHITM, SIK3, PUS7L, ATG2B,
SIPA1L1, MIOS, TNRC6B, MITF, GNS, TGIF1, TXNL1, PIAS4, CLTA, STAU2, BCL2L13, CDKN2AIP, TFPI, FLII, ATP6V1A, SH3GLB1, ZNF292, MALT1, DAG1, MMGT1, ENTPD1, OGFOD1, SF1, ARL4A, MRFAP1L1,
GLS, RIOK3, TCF19, ADAR, SS18L1, NFIB, SSR3, NOL9, MEGF8, BRD1, GREB1L, MYO1B, EFNB2, P3H3, TJP3, CREBL2, JAG1, BTF3L4, TMEM60, PEG10, ZBED4, MFAP3L, OXSR1, FARSB, SPAG5,
PHKG2, CDK16, SLC25A25, BABAM2, NIPBL, SRCAP, CHD8, SOWAHC, SCAF11, RAB5B, MBTD1, PPP2CB, RBP7, DDIT3, RPS6KC1, AKAP5, TCFL5, RPA1, NFATC2IP, ZNF597, VPS50, HSD17B12, FUCA2, ATAD2, SLFN11,
USP31, SUGP2, BDP1, SLC41A1, EXT2, HNRNPA2B1, SGMS2, MYH9, SLC35B2, GMCL1, MRPS10, NOVA1, RAB12, ZFHX3, SMYD5, BAHCC1, YES1, CFAP97, GATAD2A, TET1, SMPDL3A, RLIM, SACM1L, FEN1, NAA15,
LRCH3, POP1, TMED7, HNRNPR, ANXA7, TRMT10C, DPP8, PPAT, ATP6V1H, ZNF606, PIP4K2A, MAPK1IP1L, QRICH1, PTGES3, SLC5A3, HMGCS1, MTF2, MBTPS1, OGDH, LOX, NUMBL, TFRC, ASTE1, RPN1, MAP2K7,
FRYL, PI4K2B, PDS5B, TASOR2, UTP15, CDK8, RP2, IFT38, WDR75, EFR3B, RFWD3, MNT, FKBP5, PBLD, PLEKHA2, HSD17B11, PLAG1, CASP3, ZBTB33, PDCD10, FBXL5, MORF4L2, EMC1, GPC5, KIAA1671,
PHC3, IQGAP2, BNIP2, LGALSL, GET3, NR2C2, ENSG00000260272, TFDP2, KCTD15, DPM2, ALDH5A1, SERINC3, RO60, PCGF2, SEC24C, NR3C2, TOPORS, LIN9, MYO18A, SLC30A6, TCTN3, CCDC50, STEAP2, BRCA1, ARFIP1,
HK1, PCDH7, CFH, RAB6A, ADD3, GLYR1, SGTB, UBA5, NF1, MARVELD2, ARHGAP35, SENP5, HIVEP2, PUM1, NEDD4L, MAVS, UBAP1, CDC37, HELLS, PSMD12, CERS2, PHB2, PHGDH, GSKIP, RBM23,
GPAT4, NHERF2, EML4, DCTN5, PLXNB2, OSBP, ASAP1, MRPS21, ZNF793, AHCTF1, CPD, RAB10, GSTP1, LASP1, ADNP2, KIAA0040, SPPL2A, STX17, RALGAPA1, MTHFD2, ERC1, ATAD2B, PEX11B, KLF3, FHIP1B,
INPP4B, HDLBP, MYB, AKAP10, AFF4, STEAP3, ASPH, CD109, CSNK1G1, ITPRIPL2, RBBP6, SEPHS1, ZBTB6, TRNP1, FLVCR1, SLC25A16, HNRNPL, YIPF6, FMN2, ZBTB10, NSD3, CNOT7, CSTPP1, ZBTB41, CNOT8,
KIF23, CENPF, GXYLT1, ALMS1, LTBP4, ABCF2, RNF4, RAB8B, NFYA, SGK3, MYNN, NR3C1, PCNT, IL6ST, EDIL3, OTUD5, SLC36A1, GRHL2, UBQLN2, CD55, SPECC1L, BAHD1, USP12, TANC1, ANKIB1,
ZNF134, RAB3B, MTMR9, BRAP, C2CD2, IRF1, ITGAE, ATM, CLPP, CCT6A, UNC13B, SASH1, BZW2, INHBB, PUM2, ZNF107, ARID1A, HUWE1, BECN1, TM4SF1, SCML2, DEDD, RAB33B, SFXN1, LAMB2,
ARRDC4, DNA2, QKI, HAT1, RALGPS2, PDCD4, IKZF1, TCP11L1, USP9Y, IP6K2, FAM135A, CUL5, TRIM9, AMD1, STK3, RFC3, CTSB, NLGN1, MAT2A, MYH10, SSR2, SHLD2, PTGS2, RAB23, GLO1,
ELF1, ONECUT2, TCERG1, EYA3, CRACD, NBDY, SLC16A1, ABHD10, ANKHD1-EIF4EBP3, SLC10A7, DLGAP1, GSTO2, ZNF184, CRBN, RPAP2, PDPK1, TRPS1, PPP6C, CHIC1, CYB5D1, CLCN5, PRDM1, DYRK1A, SLC7A2, FZD10,
PFKM, PSMA4, ABCB10, CANT1, DENND1B, CKB, USP53, ULBP2, ADIPOR1, DICER1, F2R, RBM47, NSL1, KIF4A, AURKA, UBAC2, PAFAH1B2, ZNF605, PLEKHG3, SCAMP5, ETNK1, RPSA, DENND5A, TAOK1, HOXC8,
TRIP12, TSPAN14, FBXO7, SYMPK, WASL, MICU1, TRA2B, SLC25A45, DUSP2, SQLE, GOLGB1, ZNF623, MYO19, HAS2, UNC45A, RBM5, NRIP1, USP7, DUSP4, PEX5, ZNF84, MLLT1, USPL1, PURA, SPATA2,
ZFP91, DNM1L, CALM2, CLK1, AZI2, PCNA, DCLRE1B, RNF144A, ADGRE5, UBE2E1, GOLPH3L, SNX8, CTDSPL, PRDX2, NACC2, FIBP, NFAT5, ILRUN, ELFN2, IP6K1, WDR48, TMEM184B, ATXN10, ATXN1L, TAB2,
PIGW, ATP1B3, ARFGEF1, FBXL18, SCYL3, SS18, PNPO, PHLDB2, ZNF654, USP1, RYR3, SSB, ASAP2, RAB3GAP1, YARS1, SLC20A2, SREK1IP1, POLK, PRKX, PIK3CA, AP1S2, ZBTB21, RPS6KA3, RAD54B, ASCC3,
SEM1, ZFHX4, SPMIP1, ELOA, ZNF253, GOLGA8A, SLC6A8, ZMYND19, SAR1A, SMG7, APLP2, PJA2, S100A14, TBPL1, ZNF92, ATP5PB, MAPRE2, ZNF681, ZNF711, BMPR2, TSPYL2, STC2, ASXL3, LRRCC1, RPL31,
PSENEN, DORIP1, HCN1, PALM2AKAP2, MARCHF6, EPB41L1, NOLC1, JAK1, PLAUR, VMP1, MYSM1, RNF157, DGKE, ATP6V1B2, MAPK14, USP38, ZFP1, ACVR2B, NAV1, ZKSCAN1, BTAF1, GARRE1, B3GALNT2, ATF7IP, SMNDC1,
CALD1, ECT2, LATS2, ANKS1A, PURB, GPBP1L1, DERL1, ELF2, TASOR, FBXO33, ABI1, MDN1, HMGXB4, VEGFA, PPP1R12B, LLPH, SETD3, MIER1, NSUN4, CNOT1, MIER3, CPNE3, FNDC3B, FYCO1, TMEM97,
ACVR2A, LIPA, MYCBP, LIN54, CD9, ARHGAP21, POC1B-GALNT4, S100PBP, DCAF8, SBF2, PPIL4, VPS4A, GFUS, TENT5C, SLC71A2, LAMB1, RPE, FSD1L, KIFAP3, CCNT2, DNAJB11, ZER1, ZBTB7A, GNPAT, WDR73,
CHST3, TSC22D1, CCDC47, MRPS2, BBS10, PPP4R1, TFDP1, MIDEAS, BCAT2, DUSP10, AGO3, HAUS8, ACTR1B, NEFH, LUC7L2, ARHGAP12, EGLN1, CTNND1, PRSS8, PRPF38B, FER, JAG2, CCSER2, USP54, L1CAM,
MEF2D, TCP1, WDFY3, NSD1, TRMT5, CDK14, BTG1, HNRNPUL1, SRGN, SPG11, GJC1, ERGIC2, RHOT1, USP33, PRNP, HNRNPH3, EAF1, MED31, RNF19A, INVS, ARMCX5-GPRASP2, SARAF, MTMR3, PDE4D, PEAK1,
TENT2, ARL8B, FRMD6, ZBTB1, NDUFAF4, SPCS3, DROSHA, C9orf78, BRWD3, PRKCD, ANTXR1, ITSN2, SNAI1, TSPAN1, CLIC1, CD59, ZNF148, PTGER4, SENP6, ULK1, CAMTA1, MAGED1, PDE4DIP, SATB2, FRS2,
SH3KBP1, MEX3A, CHKA, IL33R, FADS2, C5orf22, PLPP1, RAP2C, FAM222B, KLF16, XBP1, FOXM1, RNF216, LIMA1, YWHAB, CDC37L1, ZNF680, MPHOSPH10, AURKAIP1, HBP1, EIF4E2, CEMIP2, FSBP, CHMP2A, RNF135,
NDUFS4, RGP1, PTPN3, FLNB, NUDT9, FBXO28, HINT3, AARS1, CCNI, CSE1L, MED25, HDHD2, SMARCC2, FAM111B, AASDHPPT, PCYT1B, GLCCI1, TRA2A, CYFIP1, SHC1, RTF1, DIAPH3, GIT2, SMAD2, FMNL3,
B3GALT2, EEF1AKMT2, VCPKMT, ZNF449, MAP3K13, COPS6, TOB2, PRDX3, FAIM, DCC, SCARB2, AP1G1, NUP205, GABPB2, PPP1R12A, STX3, FUBP1, CNBP, GPM6A, RC3H2, PPP2R1A, CNOT6, ZRANB1, PGK1, RREB1,
WDR5, DNMT3B, HAND2, PNISR, RCC1, PARP14, ECD, COL19A1, SNRPC, NAA16, TCAIM, ING2, HP1BP3, UCHL1, DUSP19, PDE4B, CLIP1, GDF11, PTPRC, PPP2R2D, PWWP2A, ATP5F1A, KIDINS220, INO80D, RBM39,
CYTH3, HDIP1, CEP41, AK9, RDH10, TECPR2, FYRD1, HMCN1, AKAP11, BCL9, LTA4H, NOP2, USP15, GANAB, ENSG00000263020, NBR1, MTFR1L, SMG8, ITM2B, TP53BP1, RNF141, FAM117B, ATP8A1, PSAT1, ITGAV,
MIDN, TCF3, SLC24A3, ATOSB, PER2, NFKB1, FBXL4, MBOAT2, ACTG1, DDX18, ARIH1, SERPINB9, ANKRD40, SOD1, NPTX1, DDX20, ZNF24, ZNF106, ZBTB25, COX6B1, SORBS1, DBT, PLAGL2, RIMKLB, MAPK6,
RHOQ, FAT4, TCF7L2, IBTK, IFFO2, KMT2A, PGRMC2, ZC3H8, DOCK9, USP28, ARL3, DCPH1, BCL11A, ZNHIT6, ELP3, AP3B1, ZSCAN25, SEMA3F, WARS1, SCAI, EFTUD2, SMIM13, ARID2, NCBP1, MRPL3,
FBXO30, CACHD1, DOCK10, LRRC8B, SLC35A2, EPDR1, CHMP7, AGPS, PRPF38A, SLC35C1, ZNF462, IDI1, TOR1AIP2, HERC1, FMNL1, GPN3, USP21, DYNLL2, UNC13A, S100A10, ZNF721, RNF130, G2E3, KLHL23, EZH1,
PDIA3, FBXO8, HSPD1, RALGAPB, IGSF8, WDCP, LCP1, EIF5AL1, TPPP, PEF1, WWP2, CHD9, FBXL20, H2AC4, KIF16B, SMARCD1, ABCB9, PRDM2, CTDSPL2, RALA, SLC25A32, SRSF11, RABGEF1, CTNNB1, MTCL2,
ITGB8, TRAK2, CCNK, CRLF3, AHCY, RALY, S100A6, GHR, TMTC4, TRIM2, PEX5L, PLEKHB2, RAB3GAP2, ANKRD13A, NSD2, SCN8A, MRPL35, ADIPOR2, EIF3J, TIMM23, EDEM3, NHLRC2, CCT2, MUC5B, CEP20,
NDUFAF1, CSNK2A3, TLCD5, PCF11, RAD21, FGF13, RNF220, TMEM50A, RPL22L1, RAP2A, RWDD1, ANO10, APPL1, RPRD1A, EGLN2, FAF2, SOX11, TMEM9B, MYL12A, ESRRG, STOML2, PMEPA1, ETV3, M6PR, FBXW7,
U2SURP, JADE1, BLTP3B, CKAP5, HADHB, CWC25, PLAGL1, HELZ, FNDC3A, DHRS7, UBN1, HLA-DRA, STT3A, SNRPD1, MZT1, EZH2, NDUFB10, FAM91A1, SERPINE2, BCL9L, TAGAP, KCNMA1, ZNF367, TPR, EHD1,
C8orf33, ZFAND5, SNN, SEMA3C, NONO, RPP14, FOXP2, POLR1A, BIRC3, KIF13A, NHLRC3, KIF24, PTPN23, CHCHD3, STEAP4, MID1, KAT6A, BLTP1, ABCA1, INO80E, ACSL3, PAG1, RCOR3, TSKU, KLHL14
